POMZP3 (Homo sapiens): relations recorded in MSigDB transcription factor motif sets

POMZP3 has its expression controlled by E2F1; MYOD1; TP53; ZEB1.